tubulin-tyrosine ligase activity
Candidozyma auris, Gene Ontology annotations

Catalysis of the reaction: ATP + detyrosinated alpha-tubulin + L-tyrosine = alpha-tubulin + ADP + phosphate.

Identifier: GO:0004835
Synonyms: tubulinyl-tyrosine ligase activity
Parent terms: is a acid-amino acid ligase activity; is a catalytic activity, acting on a protein
Aspect: molecular function
Evidence codes: IEA electronic annotation

Genes annotated directly (1):
- CJI97_005320: enables, IEA
